GO term: positive regulation of axon regeneration
Species: Caenorhabditis elegans
Database: Gene Ontology annotations
Description: Any process that activates, maintains or increases the rate of axon regeneration.
Identifier: GO:0048680
Synonyms: up regulation of axon regeneration; up-regulation of axon regeneration; upregulation of axon regeneration
Parent terms: is a positive regulation of response to external stimulus; is a regulation of axon regeneration; is a positive regulation of neuron projection regeneration; is a positive regulation of response to wounding
Regulates: positively regulates axon regeneration
Child terms with annotated genes: positive regulation of sprouting of injured axon (9)
Aspect: biological process
Evidence codes: IDA direct assay; IEA electronic annotation; IGI genetic interaction; IMP mutant phenotype

Genes annotated directly (15):
- ddr-1 (Discoidin domain-containing receptor A): involved in, IGI with ddr-2 PMID:27984580; IEA
- ddr-2 (Discoidin domain-containing receptor tyrosine kinase B): involved in, IGI with mlk-1 PMID:27984580; IGI with ddr-1 PMID:27984580; IMP PMID:27984580; IMP PMID:31371405; 1 more
- egl-8 (1-phosphatidylinositol 4,5-bisphosphate phosphodiesterase;1-phosphatidylinositol 4,5-bisphosphate phosphodiesterase beta egl-8;Phosphoinositide phospholipase C): involved in, IMP PMID:23072806
- emb-9 (Collagen alpha-1(IV) chain): involved in, IMP PMID:27984580
- faah-1 (Fatty acid amide hydrolase 1): involved in, IMP PMID:23072806
- mlk-1 (Mitogen-activated protein kinase kinase kinase mlk-1): involved in, IGI with egl-30 PMID:23072806; IGI with tpa-1 PMID:23072806; IMP PMID:23072806; IGI with ddr-2 PMID:27984580; 1 more
- pat-3 (Integrin beta pat-3): involved in, IDA PMID:31109965
- phip-1 (Sex-regulated protein janus-B): involved in, IMP (occurs in GABAergic neuron) PMID:36278516
- shc-1 (SHC-transforming protein homolog 1): involved in, IMP PMID:23072806
- sqv-3 (Xylosylprotein 4-beta-galactosyltransferase): involved in, IMP PMID:31371405
- svh-11 (Putative galactoside 2-alpha-L-fucosyltransferase svh-11): involved in, IMP PMID:31371405
- svh-2 (Tyrosine-protein kinase receptor svh-2): involved in, IGI with egl-30, tpa-1 PMID:23072806; IMP PMID:23072806; IMP PMID:27984580; IDA PMID:31109965; 1 more
- tns-1 (Tensin homolog): involved in, IDA PMID:31109965
- tpa-1 (Protein kinase C-like 1): involved in, IGI with mlk-1 PMID:23072806; IGI with svh-2 PMID:23072806
- Y47G6A.5 (Tyrosine-protein kinase): involved in, IEA

Further genes annotated to more specific terms (8):
- cebp-1 (CCAAT/enhancer-binding protein homolog 1)
- dlk-1 (Mitogen-activated protein kinase kinase kinase dlk-1)
- ets-4 (Transcription factor ets-4)
- ima-3 (Importin subunit alpha-3)
- mak-2 (MAP kinase-activated protein kinase mak-2)
- mek-1 (Dual specificity mitogen-activated protein kinase kinase mek-1)
- mkk-4 (MAP kinase kinase mkk-4)
- pmk-3 (Mitogen-activated protein kinase pmk-3;mitogen-activated protein kinase)
